# hsa-miR-650

Organism: Homo sapiens
Source: ENCORI (starBase), predicted sites supported by Argonaute CLIP-seq

Targets (1798):
AAK1, AAMP, AARS2, ABCD1, ABHD2, ABHD4, ABL1, ABLIM1, AC008695.1, AC009779.3, AC010323.1, AC010422.8, AC011511.4, AC020765.6, AC022384.1, AC037459.1, AC048338.1, AC048338.2, AC093512.2, AC093884.1, AC106886.5, AC114490.1, AC132217.2, AC244197.3, ACAD9,
ACAP2, ACER3, ACHE, ACP2, ACTMAP, ACTN4, ACTR1A, ACVR1B, ACVR2B, ADAM15, ADAM19, ADAM9, ADAMTS12, ADAMTSL1, ADARB1, ADCY6, ADGRG1, ADGRL1, ADH5, ADIPOR2, ADM, ADM2, ADPRHL1, ADRA2C, AFAP1,
AFDN, AGAP2, AGFG2, AGO1, AGRN, AHNAK2, AHRR, AIRIM, AJUBA, AK1, AKAP13, AKT1, AKT1S1, AKT2, AL031708.1, AL121758.1, AL139300.1, AL139353.1, AL157935.2, AL355312.5, AL360181.3, AL391628.1, AL441992.2, ALDH18A1, ALDH3B2,
ALDH6A1, ALDOA, ALKBH5, ALPL, ALPP, ALX4, AMFR, AMMECR1, AMMECR1L, AMOT, AMOTL1, AMOTL2, AMPD2, ANKRD11, ANKRD40, ANKRD49, ANKRD52, ANO6, ANP32E, ANPEP, ANXA11, ANXA2, ANXA4, AP001931.2, AP003108.2,
AP1B1, AP1S3, AP2B1, AP3B1, AP3S2, APBB1, APC, APEX2, APLN, APOBEC3C, APOBEC3F, APOE, ARB2A, ARCN1, AREL1, ARF1, ARF3, ARFGEF2, ARFRP1, ARHGAP1, ARHGAP35, ARHGDIA, ARHGEF11, ARID2, ARIH2,
ARK2C, ARL1, ARL10, ARL8A, ARMC5, ARPC4, ARPC5, ARPP19, ASB1, ASF1A, ASPA, ASS1, ATAD1, ATAD2, ATF7, ATG12, ATG13, ATG16L1, ATG2A, ATG9A, ATIC, ATL3, ATM, ATN1, ATOSB,
ATP11A, ATP11B, ATP2A2, ATP5F1A, ATP5IF1, ATP6V0A1, ATP6V0E1, ATP6V0E2, ATP6V1A, ATP7B, ATP9A, ATPAF1, ATXN1, ATXN1L, ATXN2L, ATXN7, ATXN7L3, AUP1, AURKB, AUTS2, AXIN2, AXL, B4GALT1, B4GALT5, B4GALT6,
BAHD1, BANF1, BAZ1B, BAZ2A, BBLN, BCAM, BCAR1, BCAT2, BCKDK, BCL10, BCL2L1, BCL2L2, BCL6, BCORL1, BEND7, BET1L, BICRA, BIN1, BIRC5, BLTP1, BNIP3L, BRD8, BRI3BP, BRMS1L, BRPF3,
BRWD3, BSDC1, BSG, BTAF1, BTBD3, BTG1, BTG2, BTRC, C11orf24, C17orf58, C19orf47, C1orf198, C1orf21, C1orf210, C1orf35, C1orf52, C1QTNF6, C21orf58, C4orf46, C6orf89, CABLES2, CALCOCO2, CALD1, CAMK2G, CAMTA2,
CANX, CAP1, CAPN1, CAPN15, CAPN5, CAPNS1, CAPZB, CARD10, CARM1, CARNMT1, CAV1, CAVIN3, CBFA2T2, CBFA2T3, CBL, CBX5, CBX6, CC2D1A, CCBE1, CCDC117, CCDC59, CCDC6, CCDC71, CCDC71L, CCDC9B,
CCL22, CCNI, CCSAP, CCSER2, CD248, CD276, CD2BP2, CD59, CD63, CD80, CD93, CD99L2, CDC14B, CDC25A, CDC42EP1, CDC42SE1, CDCP1, CDH1, CDK12, CDK16, CDK18, CDK2, CDK2AP1, CDK2AP2, CDK6,
CDKN1A, CDR2L, CDS2, CDV3, CDX2, CDYL2, CEBPA, CELF1, CELSR3, CENPX, CEP170B, CEP350, CEP85, CERK, CERS2, CERS6, CES2, CFL2, CHAC1, CHCHD2, CHD2, CHD9, CHERP, CHKA, CHMP1A,
CHP1, CHPF, CHRNB2, CHST3, CITED4, CIZ1, CKAP4, CKMT1B, CLASP1, CLCC1, CLCN7, CLDN4, CLEC16A, CLN8, CLPB, CLPTM1, CLTB, CLU, CMTM4, CNN2, CNOT1, CNOT8, CNP, CNR1, CNST,
CNTN2, CNTNAP1, COL12A1, COL1A1, COL5A1, COL5A2, COL6A1, COL6A3, COLGALT1, COPRS, COQ8A, COQ9, CORO2B, COTL1, COX8A, CPSF2, CPSF4, CPTP, CRAMP1, CRAT, CRCP, CREB1, CREB3L2, CREB5, CREBBP,
CREG1, CRK, CRKL, CRLF3, CRTC2, CRY2, CS, CSNK1E, CSRNP3, CSRP1, CSTB, CTDSP1, CTDSP2, CTDSPL, CTNND1, CTSB, CTSD, CTSS, CTXN1, CUL2, CUX1, CXCL12, CYB561, CYB561D1, CYLD,
CYP20A1, CYP26B1, CYTH3, CYYR1, DAAM2, DAB2IP, DAG1, DAP, DBNDD2, DCAF11, DCAF5, DCAF7, DCP2, DDA1, DDX17, DDX21, DDX3X, DDX6, DEF8, DENND5A, DFFA, DGCR2, DGKA, DGKD, DGKQ,
DHCR24, DHCR7, DHX15, DHX35, DIABLO, DIAPH1, DIDO1, DLG4, DLST, DLX1, DMTN, DMWD, DNAJB1, DNAJB12, DNAJC27, DNAJC4, DNAJC5, DNAJC9, DNMT3B, DNPH1, DOCK1, DOCK5, DOLPP1, DOT1L, DPAGT1,
DPF2, DPH1, DPYSL5, DRG2, DUSP18, DVL3, DYRK2, DYSF, DZIP3, E2F1, E2F2, E2F3, ECE1, ECSCR, EDEM3, EDIL3, EDN1, EDN2, EEFSEC, EEIG1, EEIG2, EFHD2, EFNA5, EFNB1, EFNB3,
EHD1, EHD3, EHD4, EIF1AD, EIF3G, EIF4E2, EIF4EBP1, ELAPOR1, ELK3, ELK4, ELL, ELN, ELOA, ELOF1, EMB, EMP1, EMP3, ENC1, ENG, ENPP1, ENPP5, EOGT, EOLA1, EOLA2, EPAS1,
EPB41L1, EPB41L5, EPHA2, EPHB4, EPN1, ERF, ERG, ERLIN1, ERLIN2, ERO1A, ESAM, ESYT2, ETNK2, ETS2, EXOC2, EXOC8, EXOSC2, EXTL3, F8A1, FA2H, FADS1, FADS2, FAM110B, FAM117A, FAM120A,
FAM168B, FAM171B, FAM53B, FAM53C, FAM78A, FANCA, FASN, FAT3, FBLIM1, FBLN1, FBRS, FBXL18, FBXW11, FBXW2, FBXW5, FEM1A, FGFBP3, FGFR2, FGFR3, FHDC1, FHIP2A, FIBCD1, FITM2, FKBP10, FKBP1A,
FKBP4, FKBP5, FKBP9, FLNA, FLOT2, FMNL3, FNIP1, FOXA3, FOXK1, FOXK2, FOXO1, FOXP1, FOXP4, FOXRED2, FRMD4A, FSCN1, FSTL4, FUBP3, FURIN, FXN, FZD5, G6PC3, GABPB2, GADD45G, GALK1,
GALNT10, GALNT16, GARIN2, GATA2, GATA4, GATAD2A, GATAD2B, GATD1, GBA2, GBF1, GCLM, GCN1, GDF11, GDPD5, GFAP, GFOD1, GFPT1, GGA3, GIGYF1, GINM1, GINS1, GINS4, GIPC1, GJC1, GK5,
GLDN, GLS, GLUD1, GMEB2, GMFB, GNAI2, GNG7, GNL3L, GNPDA1, GNPNAT1, GNS, GOLGA3, GOLGA8A, GON4L, GOPC, GOSR1, GPC1, GPI, GPR132, GPRC5A, GPX3, GRAMD1A, GRB10, GRB2, GRIN1,
GRIN2D, GRK2, GRK6, GRN, GRWD1, GSE1, GSR, GTF2F1, GTF3C2, GTPBP1, GTPBP3, GYPC, H1-0, H2AX, H6PD, HACD2, HAS3, HAUS3, HBEGF, HCFC1, HDGF, HEATR5A, HECTD3, HECTD4, HELZ,
HEY1, HGH1, HGS, HGSNAT, HIC2, HIF1AN, HIF3A, HIPK1, HK1, HLTF, HMGA1, HNF4A, HNRNPU, HNRNPUL1, HOMER2, HOXB3, HOXB8, HOXC10, HOXC8, HP1BP3, HPCAL1, HRK, HS2ST1, HS3ST3B1, HS6ST1,
HSPB1, HSPB7, HSPG2, HTT, HUS1, HUWE1, HYOU1, HYPK, IBA57, ID1, IDS, IFIT2, IFNAR1, IFNLR1, IFT38, IGF1R, IGF2, IGF2BP1, IGF2BP2, IGFBP3, IGFBP4, IGFBP5, IGHMBP2, IGSF8, IKBKE,
IL17RD, ILK, IMPDH1, INCENP, INHBE, INPP5A, INPP5B, INS-IGF2, INTS10, INTS3, IPO5, IPPK, IQSEC1, IQSEC2, IREB2, IRF1, IRF3, IRF4, IRGQ, ISCA2, ISCU, ITGA2, ITGA5, ITGA6, ITGB3,
ITGB4, ITSN2, JAK3, JMJD1C, JMJD4, JUNB, JUP, KAT6A, KAT8, KATNAL1, KAZN, KBTBD2, KCNC4, KCNIP2, KCNJ10, KCNJ11, KCNJ8, KCNRG, KCTD17, KCTD5, KDELR1, KDM2A, KDM3B, KDM5B, KDSR,
KHDRBS1, KIAA0319L, KIAA1217, KIAA1671, KIF13B, KIF1A, KIF1C, KIF21B, KIF5B, KIT, KLC1, KLC2, KLF12, KLF15, KLF16, KLF3, KLF7, KLHL12, KLHL21, KLHL26, KLHL28, KLHL5, KMT2B, KMT2C, KMT2D,
KPNA3, KPNA6, KRAS, KREMEN1, KRT7, L1CAM, LARP1, LARP4B, LASP1, LBH, LCP1, LDB1, LDLR, LDLRAD3, LDLRAP1, LETM1, LETMD1, LHFPL2, LIMD1, LIMK1, LIN7C, LIPG, LITAF, LIX1L, LMAN1,
LMBR1, LMNA, LMNB2, LMTK2, LONRF2, LPCAT1, LPGAT1, LPIN2, LPP, LRATD1, LRATD2, LRCH4, LRIG3, LRP1, LRP11, LRP6, LRPAP1, LRRC14, LRRC20, LRRC59, LRRC8A, LSM11, LSM7, LTA4H, LTBP2,
LTBP4, LTBR, LTN1, LTO1, LUZP1, LYPD3, LYSMD1, LZTR1, LZTS3, M6PR, MACF1, MACROH2A2, MAD2L1, MAFG, MAFK, MAGEA12, MAMLD1, MAN1A1, MAN2A2, MAP2K7, MAP3K8, MAP4, MAP4K4, MAP7D1, MAPK1,
MAPK14, MAPKAP1, MAPKAPK2, MAPKAPK3, MAPRE3, MARCHF8, MARCKSL1, MARK3, MARS2, MAST3, MAT2B, MATCAP1, MATCAP2, MAU2, MAZ, MB, MBD1, MBD3, MBD6, MBP, MCAM, MCCC2, MCF2L, MCM5, MCM8,
MCUR1, MDM2, MDM4, MED13, MED13L, MED20, MED26, MEPCE, METAP1, METAP2, METRN, METTL16, METTL2B, METTL9, MFAP3, MFHAS1, MFSD6, MGAT5, MGLL, MICAL2, MIDEAS, MIDN, MIER2, MIGA2, MIMS1,
MITF, MKI67, MKLN1, MKNK2, MKRN2, MLLT1, MLXIP, MME, MMGT1, MMP14, MMS22L, MNT, MOB3A, MOGS, MON1B, MON2, MPC1, MPDU1, MPI, MPZL1, MPZL3, MROH1, MRPL27, MRPL30, MRPL35,
MRPL9, MRPS11, MRPS21, MRPS25, MRS2, MSMO1, MSN, MTA2, MTFR1, MTG1, MTMR2, MTMR4, MTUS1, MUL1, MXD4, MXRA7, MYADM, MYBPC3, MYCN, MYD88, MYH10, MYH14, MYH9, MYO18A, MYPOP,
N4BP1, NAA40, NABP1, NACC1, NACC2, NADK, NAF1, NAT14, NAV1, NBL1, NBPF10, NCAM2, NCDN, NCK2, NCOA1, NCOA4, NCR3LG1, NCS1, NCSTN, NDRG2, NDRG4, NDST1, NDUFA7, NECAB3, NECAP1,
NEDD8, NES, NETO2, NF2, NFASC, NFAT5, NFATC4, NFIB, NFIC, NFIX, NFKBIB, NFYC, NHERF1, NIBAN2, NIPA2, NIPSNAP1, NISCH, NIT2, NKX3-2, NLE1, NLGN2, NME3, NOL9, NOM1, NONO,
NOTCH1, NOTCH3, NOVA2, NPDC1, NPLOC4, NPTX1, NR2C2, NR2F6, NR4A1, NR6A1, NREP, NRSN2, NSD1, NSD2, NSUN4, NT5C3B, NT5DC3, NTRK2, NUAK2, NUB1, NUCB1, NUDT16, NUMB, NUP43, NUPR1,
NYNRIN, OAS3, OAZ2, OGA, OGG1, OLA1, OLFM1, ONECUT2, ONECUT3, OPA3, ORAI1, OS9, OSBPL11, OTUD3, OTUD5, OTUD7B, OVCA2, OXCT1, P2RX5-TAX1BP3, P4HB, PABPC1L2B, PACS1, PADI2, PAFAH1B1, PAICS,
PAK1IP1, PAK4, PAK6, PALLD, PALM2AKAP2, PANK2, PANK3, PAPOLG, PARVA, PATZ1, PBX1, PCDH10, PCDHGA1, PCDHGA10, PCDHGA11, PCDHGA12, PCDHGA2, PCDHGA3, PCDHGA4, PCDHGA5, PCDHGA6, PCDHGA7, PCDHGA8, PCDHGA9, PCDHGB1,
PCDHGB2, PCDHGB3, PCDHGB4, PCDHGB5, PCDHGB6, PCDHGB7, PCDHGC3, PCDHGC4, PCDHGC5, PCGF3, PCLO, PCNX1, PCSK7, PCYT2, PDAP1, PDCD6-AHRR, PDE4A, PDE7A, PDGFB, PDK1, PDK3, PDLIM2, PDLIM7, PDPK1, PDPR,
PEA15, PEAK1, PEAR1, PECAM1, PEDS1, PEG10, PER2, PEX26, PFDN1, PFKFB3, PGAM5, PGAP4, PHACTR4, PHAX, PHC2, PHF19, PHF8, PHLDA1, PI4K2A, PI4KA, PIANP, PIGC, PIK3C2B, PIK3R1, PIM1,
PIM3, PINK1, PINX1, PIP5K1C, PISD, PITHD1, PITPNA, PKDCC, PKMYT1, PLAGL1, PLAGL2, PLAT, PLCXD1, PLD6, PLEC, PLEK, PLEKHA1, PLEKHA2, PLEKHA6, PLEKHG1, PLEKHG3, PLIN3, PLOD1, PLPP6, PLXNA1,
PLXNB2, PLXNC1, PMP22, PNPLA2, PODXL, POFUT1, POLDIP2, POLDIP3, POLE, POLE3, POLR1A, POLR1G, POLR2D, POLR2G, POLR3H, POM121, POM121C, POMK, POU2F1, PPARA, PPFIBP1, PPIL2, PPME1, PPP1CB, PPP1CC,
PPP1R15B, PPP1R16B, PPP1R26, PPP1R3D, PPP2CA, PPP2R1B, PPP2R2A, PPP6R1, PPP6R3, PRCC, PRDM2, PRDX2, PREPL, PREX1, PRKAA1, PRKAB2, PRKACA, PRKAR1A, PRLR, PRMT2IP, PROM2, PROSER3, PROX1, PRPF8, PRPS2,
PRR12, PRRC1, PRTG, PRXL2C, PSAP, PSD3, PSKH1, PSMB5, PSMD11, PSMD2, PSMD7, PSMD8, PSME3, PSMF1, PSMG4, PTAR1, PTBP1, PTGES, PTGES2, PTGFRN, PTK2, PTOV1, PTPA, PTPN11, PTPN14,
PTPN23, PTPN9, PTPRJ, PTPRN, PUDP, PUM2, PURA, PVR, PWWP3A, PXDN, PYGB, QKI, QSOX1, R3HDM4, RAB11FIP2, RAB15, RAB1B, RAB22A, RAB2B, RAB35, RAB39A, RAB3D, RAB3GAP1, RAB5B, RAB6A,
RABAC1, RAC1, RACGAP1, RAD18, RAI14, RALY, RANGAP1, RAP2B, RAPGEF1, RAPGEF6, RAPH1, RARB, RASD2, RASL10B, RAVER1, RBBP9, RBFOX2, RBM14, RBM14-RBM4, RBM15B, RBM17, RBM23, RBM33, RBM38, RBM4,
RBM8A, RBMS2, RC3H2, RCC2, RCN3, RCOR3, RDH10, RDH5, REEP2, REL, RELL1, REPIN1, RER1, RERE, RETREG2, RETREG3, RETSAT, REXO1, RFLNB, RFNG, RFWD3, RFX7, RHBDD1, RHOBTB3, RHOC,
RHOT1, RHPN2, RICTOR, RILPL2, RIMS4, RIT1, RMI2, RNF115, RNF125, RNF126, RNF135, RNF144B, RNF169, RNF187, RNF216, RNF220, RNF26, RNF38, RNF4, RNMT, RNPEPL1, ROBO1, ROBO4, RPA2, RPL23A,
RPL3, RPRD1A, RPS20, RPUSD1, RREB1, RRM2B, RRP1B, RRP7A, RSL1D1, RTF1, RTL8A, RTL8B, RTN2, RTN4RL2, RUBCN, RXRA, S100A14, S100A16, S100PBP, S1PR2, SACK1F, SAMD4B, SAPCD2, SAR1B, SAT2,
SCAMP4, SCARB1, SCARB2, SCD, SCRN1, SDC1, SDC3, SDC4, SDE2, SDHAF2, SEC16A, SEC61A1, SEL1L, SELENOI, SELENON, SEMA4B, SEMA4C, SEMA6A, SEMA7A, SEPTIN2, SEPTIN9, SERBP1, SERF2, SERINC2, SERPINB9,
SERPINH1, SERTAD2, SERTAD3, SESN1, SESN2, SETD1A, SETD1B, SETD3, SETD5, SEZ6L2, SF1, SF3A3, SFN, SGK2, SGSH, SH2B1, SH3BP2, SH3BP5L, SH3GL1, SH3GL2, SH3GLB1, SH3PXD2B, SHANK1, SHANK3, SHC1,
SHISA5, SHKBP1, SHTN1, SIKE1, SKA2, SKP1, SLAMF6, SLC12A2, SLC12A9, SLC17A9, SLC18B1, SLC19A1, SLC1A2, SLC1A5, SLC22A17, SLC22A23, SLC25A1, SLC25A10, SLC25A23, SLC25A36, SLC25A37, SLC25A44, SLC26A6, SLC29A1, SLC29A3,
SLC29A4, SLC2A13, SLC2A8, SLC30A4, SLC30A7, SLC35F2, SLC36A1, SLC39A10, SLC39A14, SLC39A3, SLC41A1, SLC44A1, SLC45A3, SLC45A4, SLC46A3, SLC68A1, SLC6A6, SLC6A9, SLC7A1, SLC7A2, SLC7A5, SLC7A6, SLC9A1, SMAD3, SMAP2,
SMARCC1, SMARCC2, SMARCD1, SMARCD2, SMC4, SMCR8, SMG1, SMG8, SMPD4, SMURF1, SMURF2, SMYD5, SNAP23, SNAP29, SNAP91, SNAPC3, SNCB, SNRNP27, SNRNP70, SNRPD1, SNTA1, SNTB2, SNX11, SNX30, SOCS3,
SOD2, SORBS2, SORL1, SOX10, SOX11, SOX12, SOX7, SPATA33, SPATS2, SPECC1L, SPEN, SPINDOC, SPOUT1, SPRED2, SPRING1, SPRY4, SPRYD3, SPRYD4, SPTBN1, SPTY2D1, SQSTM1, SRCAP, SREBF1, SREBF2, SRF,
SRGAP3, SRPK2, SRPRA, SRSF1, SRSF2, SRXN1, SSNA1, SSR2, SSR3, ST3GAL2, ST3GAL3, ST6GAL1, ST6GALNAC4, STARD3, STARD4, STARD7, STAT2, STAT3, STEAP3, STEEP1, STIL, STIMATE, STK11, STK35, STK38,
STOM, STRADB, STX16, STX2, STX3, STX4, STXBP1, STXBP6, SUGT1, SUMF2, SUMO3, SUN1, SURF4, SUSD6, SUV39H1, SYAP1, SYDE1, SYNGR2, SYNJ1, SYNJ2BP, SYNPO, SYS1-DBNDD2, SYT11, SYVN1, SZRD1,
TACO1, TAF12, TAL1, TANC2, TAOK1, TAOK2, TATDN2, TAX1BP3, TBC1D13, TBC1D22A, TBC1D24, TBC1D2B, TBC1D5, TCEA3, TCEANC2, TCF12, TCF4, TCF7L2, TCTA, TEAD1, TEAD3, TES, TET1, TET2, TET3,
TEX261, TFAM, TFPI, TGIF2, TGM2, THBS1, THEM6, THOC2, THRA, THRB, THSD4, THY1, TIMM10B, TIMM13, TIMM50, TIMP2, TIMP3, TINF2, TK2, TMBIM1, TMBIM6, TMC8, TMCC3, TMED10, TMED2,
TMEM101, TMEM109, TMEM116, TMEM121B, TMEM127, TMEM151B, TMEM167A, TMEM170A, TMEM184B, TMEM201, TMEM214, TMEM245, TMEM248, TMEM33, TMEM41A, TMEM41B, TMEM63B, TMEM9B, TMOD3, TMSB4X, TMTC1, TNFAIP2, TNFRSF10A, TNFRSF10B, TNFRSF12A,
TNKS2, TNNT2, TNRC18, TNRC6A, TNRC6B, TNS1, TOB2, TOM1L2, TOR1A, TOR1AIP2, TOR2A, TOR4A, TP53, TP53I11, TPGS2, TPM3, TPP1, TRABD2A, TRAF4, TRAF7, TRAM2, TRAPPC10, TRAPPC14, TRAPPC2, TRIB1,
TRIM13, TRIM14, TRIM25, TRIM41, TRIM47, TRIM55, TRIO, TRIOBP, TRIP12, TSC22D1, TSC22D4, TSKU, TSPAN13, TSPAN14, TSPAN15, TSPAN31, TSPAN4, TSPAN7, TSPYL1, TSPYL4, TSPYL5, TSR2, TTBK2, TTC23, TTC5,
TTC7A, TTL, TTN, TTPAL, TUB, TUBB6, TULP4, TXN2, TXNDC15, TXNIP, TXNRD1, U2SURP, UBA52, UBALD1, UBAP2, UBE2D2, UBE2H, UBE2J2, UBE2L3, UBE2M, UBE2Q1, UBE2W, UBE2Z, UBE4A, UBN2,
UBR4, UBTF, UBXN7, UHMK1, ULK3, UNC13A, UNKL, URGCP, USB1, USP2, USP22, USP34, USP54, UTP25, VAMP1, VANGL1, VAT1, VEGFA, VGF, VHL, VIPAS39, VLDLR, VMA12, VMA21, VPS25,
VPS51, VPS8, VRK3, WASF2, WBP1L, WBP2, WDR1, WDR33, WDR45B, WDR83OS, WIPF1, WIPF2, WIZ, WNK1, WTIP, XBP1, XPC, XPO6, XRCC2, XXYLT1, YIF1B, YIPF4, YIPF6, YOD1, YRDC,
YY1AP1, Z83844.1, ZBTB24, ZBTB34, ZBTB37, ZBTB39, ZBTB4, ZBTB40, ZBTB43, ZBTB44, ZBTB7A, ZC3HAV1, ZCCHC24, ZDHHC1, ZDHHC18, ZDHHC9, ZER1, ZFAND3, ZFHX2, ZFHX3, ZFHX4, ZFP36, ZFP36L1, ZFP36L2, ZFP41,
ZIC5, ZMIZ1, ZMYM3, ZMYM6, ZNF117, ZNF142, ZNF207, ZNF236, ZNF24, ZNF253, ZNF264, ZNF276, ZNF280B, ZNF282, ZNF320, ZNF346, ZNF391, ZNF395, ZNF444, ZNF445, ZNF451, ZNF48, ZNF512B, ZNF513, ZNF516,
ZNF529, ZNF587, ZNF609, ZNF618, ZNF619, ZNF623, ZNF629, ZNF664, ZNF689, ZNF70, ZNF707, ZNF714, ZNF74, ZNF747, ZNF827, ZNFX1, ZSCAN2, ZSCAN25, ZSCAN29, ZSWIM1, ZSWIM6, ZWILCH, ZWINT
